microRNA set: SCD5
Species: Homo sapiens
Database: miEAA, NPInter precursor

microRNAs (1):
- hsa-mir-30c-1
